Organism: Homo sapiens
Source: Harmonizome dataset TargetScan Predicted Conserved microRNA Targets
Set type: microRNA
Association: target gene-microRNA associations predicted using conserved miRNA seed sequences
Measurement: association by computational motif search

Genes (136):
EMP1, PPIP5K2, CALU, FGF2, TRPC3, ATP2A2, A1CF, CNOT2, FYTTD1, ETF1, ADAMTS19, TUSC3, EPS8, TNS2, DIP2B, MYH15, TFDP2, ANKFN1, SSBP2, NAPB, NDEL1, GNAI2, HMGB1, GDF11, MYH11,
TENM2, FABP2, KDR, VTI1A, MCMBP, GLDN, ABCD1, PFDN4, SLC44A5, ZNF655, OAZ2, ARHGAP35, FZD7, COL5A1, PIANP, FOXO1, FAM76B, RSU1, RAB2A, FAM13A, TOMM70, FOXO3, BMF, SNX1, CALHM5,
IER3IP1, SERTAD2, TRMT1L, CD109, COL1A1, DICER1, MARK1, ZDHHC5, KCNT2, KPNA3, APC, CLINT1, RBMS2, ZZZ3, C1orf52, ULK2, SDK1, RAB11FIP3, MAPK1IP1L, DCTD, SLC24A2, GINS1, BTBD3, ARL3, MMP24,
WWC3, NFE2L1, ZNF608, PDE4D, TRAK2, ARL4C, QTMAN, WDR1, NUP98, GPX6, IKZF2, ZNF704, HSPA5, SLC9A9, ZC3H6, CNOT6L, EDEM1, MAN1A1, PSMA5, SETBP1, RREB1, DPP10, CCM2, GPR155, TCF7L1,
TRIM9, MAPK6, CAPRIN1, BMP2, GNAI3, AK2, TMEM169, CELF2, KLHL28, PCDH17, KCNG3, PODNL1, PCBP2, TXLNA, TTC9, DNALI1, NOVA1, MAP3K2, MARCKS, PIK3R1, DGKB, ELMOD1, MBNL1, PHLPP2, SIGLEC1,
THUMPD1, KLF12, RIMKLA, SLCO2A1, SLAIN2, RASSF2, CCDC71L, ABHD2, SEMA3D, IQSEC1, INO80D

Set: hsa-miR-3607-5p
Link: http://www.targetscan.org/cgi-bin/targetscan/vert_70/targetscan.cgi?mirg=hsa-miR-3607-5p
